Disease: pyogenic bacterial infections due to MyD88 deficiency
Species: Homo sapiens
Database: GenCC gene-disease validity submissions
Identifier: MONDO:0012839

Genes (1):
- MYD88 (MYD88 innate immune signal transduction adaptor): moderate (autosomal recessive, Ambry Genetics); strong (autosomal recessive, Labcorp Genetics (formerly Invitae)) PMID:9697844 PMID:11067888; strong (autosomal recessive, PanelApp Australia) PMID:18669862 PMID:20538326
